GO term: negative regulation of cell growth involved in cardiac muscle cell development
Species: Mus musculus
Database: Gene Ontology annotations
Description: Any process that decreases the rate, frequency, or extent of the growth of a cardiac muscle cell, where growth contributes to the progression of the cell over time from its initial formation to its mature state.
Identifier: GO:0061052
Parent terms: is a negative regulation of cardiac muscle hypertrophy; is a negative regulation of cell growth; is a negative regulation of striated muscle cell differentiation; is a negative regulation of cardiac muscle tissue growth; is a regulation of cell growth involved in cardiac muscle cell development
Regulates: negatively regulates cell growth involved in cardiac muscle cell development
Aspect: biological process
Evidence codes: IDA direct assay; IEA electronic annotation; IMP mutant phenotype; ISO sequence orthology

Genes annotated directly (3):
- Pi16 (peptidase inhibitor 16): acts upstream of or within, IDA PMID:17909105; ISO PMID:17909105
- Gsk3a (glycogen synthase kinase 3 alpha): involved in, IMP PMID:20516643
- Zfp418 (zinc finger protein 418): acts upstream of or within, IDA PMID:29065170; IMP PMID:29065170

Genes annotated directly: involved in, ISO (7):
- Rbm10 (RNA binding motif protein 10)
- G6pd2 (glucose-6-phosphate dehydrogenase 2)
- G6pdx (glucose-6-phosphate dehydrogenase X-linked)
- Rgs4 (regulator of G-protein signaling 4)
- Akap1 (A kinase anchor protein 1)
- Pak1 (p21 (RAC1) activated kinase 1)
- Foxp1 (forkhead box P1)

Genes annotated directly: involved in, ISO; IEA (6):
- Cav3 (caveolin 3)
- Ctdp1 (CTD phosphatase subunit 1)
- Ppara (peroxisome proliferator activated receptor alpha)
- Rgs2 (regulator of G-protein signaling 2)
- Tomm70a (translocase of outer mitochondrial membrane 70A)
- Yy1 (YY1 transcription factor)
